Organism: Homo sapiens
Source: DGIdb

Targets (7):
- KCNQ3 (potassium voltage-gated channel subfamily Q member 3): TTD
- CYP2C9 (cytochrome P450 family 2 subfamily C member 9): DTC
- KCNQ4 (potassium voltage-gated channel subfamily Q member 4): inhibitor; GuideToPharmacology
- KCNQ5 (potassium voltage-gated channel subfamily Q member 5): inhibitor; GuideToPharmacology
- CYP3A4 (cytochrome P450 family 3 subfamily A member 4): DTC
- CYP2C19 (cytochrome P450 family 2 subfamily C member 19): DTC
- KCNQ2 (potassium voltage-gated channel subfamily Q member 2): inhibitor; GuideToPharmacology

Compound: LINOPIRDINE
